Organism: Canis lupus familiaris
Source: Gene Ontology annotations
Aspect: biological process
Evidence codes: IBA biological aspect of ancestor; IEA electronic annotation

Genes annotated directly (4):
- EXOSC3 (exosome component 3): involved in, IEA
- EXOSC2 (exosome component 2): involved in, IBA; IEA
- DIS3 (DIS3 homolog, exosome endoribonuclease and 3'-5' exoribonuclease): involved in, IEA
- EXOSC10 (exosome component 10): involved in, IEA

Further genes annotated to more specific terms (1):
- ZCCHC7 (zinc finger CCHC-type containing 7)

GO term: CUT catabolic process
The chemical reactions and pathways resulting in the breakdown of cryptic unstable transcripts (CUTs).
Identifier: GO:0071034
Synonyms: cryptic unstable transcript catabolic process
Parent terms: is a RNA catabolic process
Child terms with annotated genes: nuclear polyadenylation-dependent CUT catabolic process (2)
